Gene set: mll1
Species: Homo sapiens
Database: Harmonizome dataset GeneRIF Biological Term Annotations
Set type: biological term
Association: gene-biological term associations from literature-supported statements describing functions of genes
Measurement: association by literature curation

Genes (27):
DDB1, SP1, RBBP5, MEN1, WDR5, ASH2L, H3-4, CDKN2A, SCARB1, KMT2B, HSF1, KMT2D, PAF1, CUL4A, DROSHA, KDM6A, CHD1, HOXB9, ASH1L, KMT2A, CXXC1, PPIE, AKAP8, JUND, SETD1A,
KMT2C, HCFC1
